# Lymphoma, T-Cell

Organism: Homo sapiens
Source: Harmonizome dataset CTD Gene-Disease Associations
Set type: disease
Association: gene-disease associations by manual literature curation
Measurement: association by literature curation

Genes (106):
RHOA PPARG BCL6 CDKN1A CASP8 ERBB2 ABCC1 TP53 PARP1 CASP3 GSTM1 MGMT TNFRSF10B MYC TNF TFAP2A BCL2 VCAM1 CDKN2A STAT1 HIF1A XIAP MDM2 ABCG2 THBS1
BAX BRCA1 ABCB1 CDKN1B DCN BIRC3 RB1 H2AX PTEN IL6 NRP1 UBE2C EGR1 FAS MCL1 JUN RRM2B CCNA2 RAD51 BBC3 ID3 BIRC2 IFNG DNMT1 RRM2
CHEK2 BAK1 VDR BCL2L1 F3 IL1B GSTP1 LCN2 BTG2 ICAM1 RBM17 RELA MAPK3 PRC1 TYMP MAPK1 TYMS BUB3 XRCC1 TGFB1 COL4A1 RGL1 TOP2A VEGFA CCND1
PDE4B CEBPB SOD2 EGFR IL4 TNFSF10 BID PTGS1 BSCL2 PTGS2 PRNP CASP9 EPHX1 CDK2 RUNX3 ATF3 ARHGDIB DUSP2 RGS1 DBN1 CCNG1 MAP2K2 TP53I3 CFLAR PIGA
RAMP1 CTNNB1 EDNRB IGFBP7 TIMP1 ACKR3

Link: http://ctdbase.org/detail.go?type=disease&acc=MESH:D016399
